Organism: Mus musculus
Source: Rat Genome Database disease ontology annotations
Further genes annotated only to more specific terms: 316
Evidence codes: EXP inferred from experiment; IAGP association of genotype and phenotype; IGI genetic interaction; IMP mutant phenotype; ISO sequence orthology

Genes annotated directly (58):
- Acvr1 (activin A receptor, type 1): ISO from CTD PMID:24705250
- Adgrb1 (adhesion G protein-coupled receptor B1): severity, ISO PMID:23761815
- Akt1 (Akt serine/threonine kinase 1): disease progression, ISO PMID:19240976
- Akt2 (Akt serine/threonine kinase 2): severity, ISO PMID:20167810
- Akt3 (Akt serine/threonine kinase 3): severity, ISO PMID:20167810
- Anxa1 (annexin A1): ISO PMID:20133820
- Ar (androgen receptor): ISO from CTD PMID:24680642
- Arid1b (AT-rich interaction domain 1B): ISO from ClinVar PMID:25741868
- Atm (ataxia telangiectasia mutated): ISO from ClinVar PMID:10817650
- Atrx (ATRX, chromatin remodeler): disease progression, ISO PMID:24810474 | severity, ISO PMID:23765250
- Bap1 (Brca1 associated protein 1): ISO from ClinVar PMID:25741868
- Braf (B-Raf proto-oncogene, serine/threonine kinase): ISO PMID:19794125; ISO from CTD PMID:23817572 | onset, ISO PMID:25346165
- Brd7 (bromodomain containing 7): severity, ISO PMID:24404152
- Bst2 (bone marrow stromal cell antigen 2): severity, ISO PMID:21565182
- Cadm2 (cell adhesion molecule 2): severity, ISO PMID:30816549
- Camk2g (calcium/calmodulin-dependent protein kinase II gamma): disease progression, ISO PMID:12937144
- Ccnd1 (cyclin D1): severity, ISO PMID:10419598
- Chek2 (checkpoint kinase 2): ISO from ClinVar PMID:10617473
- D630045J12Rik (RIKEN cDNA D630045J12 gene): ISO from CTD PMID:23817572
- Dll3 (delta like canonical Notch ligand 3): ISO from CTD PMID:21127729
- Dok2 (docking protein 2): disease progression, ISO PMID:27975172
- Epha5 (Eph receptor A5): ISO from ClinVar PMID:25741868
- Esr1 (estrogen receptor 1 (alpha)): ISO from CTD PMID:24680642
- Esr2 (estrogen receptor 2 (beta)): ISO from CTD PMID:24680642
- Fgfr1 (fibroblast growth factor receptor 1): ISO from ClinVar; ISO from CTD PMID:23817572
- Fubp1 (far upstream element (FUSE) binding protein 1): ISO PMID:32481602
- G3bp1 (G3BP stress granule assembly factor 1): ISO from CTD PMID:27106762
- Gstm1 (glutathione S-transferase, mu 1): severity, ISO PMID:12241105
- Gstp1 (glutathione S-transferase, pi 1): susceptibility, ISO PMID:12241105
- Hey1 (hairy/enhancer-of-split related with YRPW motif 1): ISO from CTD PMID:21127729
- Hey2 (hairy/enhancer-of-split related with YRPW motif 2): ISO from CTD PMID:21127729
- Hgf (hepatocyte growth factor): ISO from CTD PMID:11223164
- Hif1a (hypoxia inducible factor 1, alpha subunit): ISO from CTD PMID:15341671
- Hras (Hras proto-oncogene, GTPase): IAGP from MouseDO
- Il16 (interleukin 16): ISO PMID:17221335
- Kmt2d (lysine (K)-specific methyltransferase 2D): ISO from ClinVar PMID:25741868
- Kras (Kras proto-oncogene, GTPase): ISO PMID:16247081; ISO from CTD PMID:23817572 | susceptibility, IGI PMID:24038521
- Lats1 (large tumor suppressor): ISO from CTD PMID:17049657
- Lats2 (large tumor suppressor 2): ISO from CTD PMID:17049657
- Map2k3 (mitogen-activated protein kinase kinase 3): ISO PMID:17406030
- Met (met proto-oncogene, receptor tyrosine kinase): ISO from CTD PMID:11223164
- Mir155hg (Mir155 host gene (non-protein coding)): severity, ISO PMID:27764782
- Mmp3 (matrix metallopeptidase 3): ISO from CTD PMID:20188714
- Mmp9 (matrix metallopeptidase 9): ISO from CTD PMID:20188714
- Mre11a (MRE11A homolog A, double strand break repair nuclease): severity, ISO PMID:17034947
- Ncoa3 (nuclear receptor coactivator 3): ISO from CTD PMID:24680642
- Ndrg1 (N-myc downstream regulated gene 1): ISO from CTD PMID:15341671
- Nedd8 (neural precursor cell expressed, developmentally down-regulated gene 8): ISO PMID:12533840
- Nf1 (neurofibromin 1): IMP PMID:10973261; ISO PMID:10931370; ISO from CTD PMID:20176786; 1 more
- Notch1 (notch 1): ISO from CTD PMID:21127729
- Notch2 (notch 2): ISO from CTD PMID:21127729
- Ntrk2 (neurotrophic tyrosine kinase, receptor, type 2): ISO from CTD PMID:23817572
- Pcmt1 (protein-L-isoaspartate (D-aspartate) O-methyltransferase 1): ISO PMID:15857672
- Ptpn11 (protein tyrosine phosphatase, non-receptor type 11): ISO from ClinVar PMID:15985475; ISO from CTD PMID:23817572
- Slc7a5 (solute carrier family 7 (cationic amino acid transporter, y+ system), member 5): disease progression, ISO PMID:16496379
- Smarce1 (SWI/SNF related BAF chromatin remodeling complex subunit E1): ISO from ClinVar
- Tial1 (Tia1 cytotoxic granule-associated RNA binding protein-like 1): ISO from CTD PMID:27106762
- Trp53 (transformation related protein 53): EXP from CTD PMID:20176786 | susceptibility, IGI PMID:24038521

Disease: malignant astrocytoma
A malignant glioma that is has material basis in astrocyte cells, a type of star-shaped glial cell, located in the brain and spinal cord.
Identifier: DOID:3069
Synonyms: astrocytic glioma; astrocytic gliomas; astrocytic tumor; astrocytoma; astrocytoma, no ICD-O subtype; astrocytomas
Parent terms: is a high grade glioma; is a cerebrum cancer
Child terms with annotated genes: infant-type hemispheric glioma (1); melanoma and neural system tumor syndrome (1); glioblastoma (165); anaplastic astrocytoma (13); childhood astrocytic tumor (1); cerebellar astrocytoma (2); pilocytic astrocytoma (20); fibrillary astrocytoma (1); astroblastoma (204); Adult Cerebral Astrocytoma (2)
